GO term: fatty acid primary amide metabolic process
Species: Mus musculus
Database: Gene Ontology annotations
Description: The chemical reactions and pathways, including anabolism and catabolism, by which living organisms transform primary fatty amides.
Identifier: GO:0062126
Synonyms: primary fatty amide metabolic process
Parent terms: is a fatty acid derivative metabolic process
Child terms with annotated genes: fatty acid primary amide biosynthetic process (1)
Aspect: biological process
Evidence codes: IMP mutant phenotype

Genes annotated directly (1):
- Fabp1 (fatty acid binding protein 1, liver): acts upstream of or within, IMP (occurs in brain) PMID:27861894

Further genes annotated to more specific terms (1):
Pam
